Organism: Mus musculus
Source: Gene Ontology annotations
Aspect: biological process
Evidence codes: IMP mutant phenotype

Genes annotated directly (1):
- Wdr1 (WD repeat domain 1): involved in, IMP PMID:25915128

GO term: establishment of planar polarity of follicular epithelium
Coordinated organization of groups of cells in the plane of a follicular epithelium, such that they all orient to similar coordinates.
Identifier: GO:0042247
Parent terms: is a establishment of planar polarity; is a establishment or maintenance of polarity of follicular epithelium
